CAMK1D (calcium/calmodulin dependent protein kinase ID)
Homo sapiens, KEA3, mentha library

Content: binding partners from mentha

Interacting proteins (31):
- CKS2 (CDC28 protein kinase regulatory subunit 2)
- CAMK1G (calcium/calmodulin dependent protein kinase IG)
- APP (amyloid beta precursor protein)
- NEDD4L (NEDD4 like E3 ubiquitin protein ligase)
- NEDD4 (NEDD4 E3 ubiquitin protein ligase)
- BAG3 (BAG cochaperone 3)
- CST1 (cystatin SN)
- AMY1C (amylase alpha 1C)
- LRRK2 (leucine rich repeat kinase 2)
- CAMK1 (calcium/calmodulin dependent protein kinase I)
- HSPA1L (heat shock protein family A (Hsp70) member 1 like)
- TNFSF13 (TNF superfamily member 13)
- LAMP3 (lysosome associated membrane protein 3)
- TUFM (Tu translation elongation factor, mitochondrial)
- TUBB6 (tubulin beta 6 class V)
- CUL3 (cullin 3)
- POT1 (protection of telomeres 1)
- DCPS (decapping enzyme, scavenger)
- CDH1 (cadherin 1)
- CST4 (cystatin S)
- BNIP3L (BCL2 interacting protein 3 like)
- GNRHR (gonadotropin releasing hormone receptor)
- XYLT2 (xylosyltransferase 2)
- NAE1 (NEDD8 activating enzyme E1 subunit 1)
- MUC7 (mucin 7, secreted)
- GMFG (glia maturation factor gamma)
- ZG16B (zymogen granule protein 16B)
- QPCTL (glutaminyl-peptide cyclotransferase like)
- ASAH1 (N-acylsphingosine amidohydrolase 1)
- UBA3 (ubiquitin like modifier activating enzyme 3)
- CDC25A (cell division cycle 25A)
